Organism: Mus musculus
Source: MSigDB 2026.2.Mm, Mammalian Phenotype Ontology

Members (5):
Tbk1 Rassf9 Ptch2 Ptch1 Ppp2r5a

Set: MP_DERMAL_HYPERPLASIA
increase in the number of normal cells in normal arrangement in the dermal layer of the skin, typically resulting in increased thickness
Exact source: MP:0004971
